Organism: Mus musculus
Source: MSigDB 2026.2.Mm, Mammalian Phenotype Ontology

Members (6):
- Alox5 (arachidonate 5-lipoxygenase)
- Alox5ap (arachidonate 5-lipoxygenase activating protein)
- Cyp4f18 (cytochrome P450, family 4, subfamily f, polypeptide 18)
- Il10 (interleukin 10)
- Orai1 (ORAI calcium release-activated calcium modulator 1)
- Ptges (prostaglandin E synthase)

Set: MP_ABNORMAL_LEUKOTRIENE_LEVEL
abnormal concentration of a family of mediators derived from arachidonic acid which normally stimulate smooth muscle contraction, increase vascular permeability, and may be chemoattractants for inflammatory cells
Exact source: MP:0009813
